serotonin receptor signaling pathway
Sus scrofa, Gene Ontology annotations

The series of molecular signals generated as a consequence of a serotonin receptor binding to one of its physiological ligands.

Identifier: GO:0007210
Synonyms: serotonin receptor signalling pathway
Parent terms: is a signal transduction; part of cellular response to dopamine
Child terms with annotated genes: adenylate cyclase-activating serotonin receptor signaling pathway (3); serotonin-gated cation-selective signaling pathway (5)
Aspect: biological process
Evidence codes: IBA biological aspect of ancestor; IEA electronic annotation

Genes annotated directly (6):
- HTR2C (5-hydroxytryptamine receptor 2C): involved in, IBA
- HTR2B (5-hydroxytryptamine receptor 2B): involved in, IBA
- HTR3A (5-hydroxytryptamine receptor 3A): involved in, IEA
- HTR2A (5-hydroxytryptamine receptor 2A): involved in, IBA
- HTR3B (5-hydroxytryptamine receptor 3B): involved in, IEA
- HTR1A (5-hydroxytryptamine receptor 1A): involved in, IEA

Further genes annotated to more specific terms (6):
A0A287A3M1, ADCY6, HTR3C, HTR4, HTR7, LOC100156142
